Organism: Homo sapiens
Source: ChEA3 tissue library, endocrine glands
Content: genes co-expressed with the factor in samples of this tissue

Co-expressed genes (300):
TPT1, RAPGEF3, ECRG4, NAB2, GRB7, RARG, MXRA8, LTBP3, LCN12, LGALS3, PTK2B, WDR86, FAM43A, EPHB6, S100A13, NPC2, S100A1, INHBB, DTX4, COL8A2, TSC22D1, TACSTD2, APLP2, TMT1B, DUSP6,
RPS4X, FUCA1, IGSF8, ACVR1, FYN, C1orf115, TMEM243, NKX2-1, ST3GAL5, MPZL2, VSIG2, HEY2, CRYGN, ICAM5, PLXNB1, RNF146, SPRY1, RHPN1, ORMDL3, LPAR5, LRP5L, RNF183, CLDN3, ANXA1, TNFSF13,
PPL, EPS8L1, SNX1, TMC6, PGGHG, CARNS1, VEGFC, RASD2, MSN, PDLIM4, ABCA2, CTA-246H3.8, TMEM98, ALKAL1, EVPL, VASN, ARMCX2, KCNK5, CRIP2, SSH3, RNF224, TCERG1L, STXBP6, ZMAT1, F11R,
SEMA3F, PATZ1, PABPC1L, ISLR, GALNT12, WARS1P1, HNRNPUL2, RAB25, PRR15, SLCO1C1, BDH2, HDAC1, DUOXA1, PAK1, DAPK2, ANKS6, CRTC1, FOXQ1, PGAP3, RGL3, OLFML2A, PROS1, S100A5, CELSR2, ZSCAN18,
UNC5CL, GGT1, CNKSR1, TDRP, APMAP, MUC15, EEF1G, RALY, AQP1, ARMCX3, ZHX2, SNX5, ERFE, FBN3, DHRS3, RING1, PKP4, RXRG, CPE, MNMIP1, ENPP7P11, LENG8, ZBED2, UBE2QL1, AC007325.2,
FOXP4, DCSTAMP, GRID1, NOD1, GABRB2, ETV4, RAB27A, VWA1, SCX, LAD1, MFGE8, UBXN10, RNF128, CFI, RPL12, DDAH2, RPL26, RPL39P40, SLC25A47P1, B3GAT1, OR51E1, STING1, RUSF1, ERBB2, LMO3,
SYNDIG1L, C1orf116, PLS3, SLC22A31, DRC11, MARCKSL1, ALS2CL, TMCC3, FHIP1B, PPP1R14C, COL16A1, PCP4, CTBP2, AGR2, CTSH, CERS4, SERPINA1, KRT18, RP4-809F18.1, SFTA3, LRRC75B, C1QTNF5, CITED1, PDE5A, SAT1,
UBA7, ZNF300P1, DUSP5, BMP7, NT5C2, ABHD12, NLRP1, PTK7, LTBP4, KCNN4, HPN, TMEM278, DCAF8, POGZ, RPS3A, AP1M2, UACA, TMED3, CLU, INF2, PHF1, CLDN16, CCNI, PLEKHA4, MBD6,
CAMK2N1, KLF5, ABHD14B, RP11-1348G14.6, RPS24, CCHCR1, LGR6, CYTH2, SOX9, CD81, ELMO3, TSPAN4, PPARD, HLA-DMB, CORO1B, GLCCI1, TRIB1, RPS6, S100A6, DCST2, MAL, SPACA5, HGSNAT, BHLHE40, LY75,
PPP1R21, RAP1AP, EFEMP2, CYBA, DOCK6, LBH, RGL2, ARHGEF17, CLEC4F, OSBPL7, CPSF7, SYTL1, CYSLTR2, TPPP3, INPP5K, GNL1, HOPX, KLK7, CCDC187, SULF1, RPL24, CDC42BPG, CPVL, ITPR3, CLIC3,
HIRA, LEMD1, RP11-216L13.16, RECQL5, EPCAM, SUSD6, VAMP1, SSX3, CDK5RAP3, TIMM8AP1, RP11-735A19.3, SDC4, TSTD1, ZBTB7C, UBTF, RSPO4, TMC4, GGTLC5P, RPL10A, THEMIS2, CCR3, TMPRSS4, SLC27A6, PAPLN, CACNA1I,
ASS1, ADGRG1, KIF22, ITGB7, NAB1, MSL1, SLC38A10, TPD52, OR4D10, SLC35E2B, PKMP3, CX3CR1, AC012314.1, AC012314.2, AC012314.3, AC012314.4, AC012314.5, AC012314.6, SLC22A17, CDK5RAP2, ASPNAT, ARHGEF19, ZNF740, NHERF2, SNX22

Transcription factor: BHLHE41 (basic helix-loop-helix family member e41)
